translesion synthesis (GO:0019985)
Homo sapiens, miEAA, GO Annotations indirect mature

microRNAs (177):
hsa-miR-132-3p, hsa-miR-3128, hsa-miR-24-3p, hsa-miR-374a-3p, hsa-miR-519b-3p, hsa-miR-6859-5p, hsa-miR-6727-3p, hsa-miR-4760-5p, hsa-miR-122b-5p, hsa-miR-552-3p, hsa-miR-5588-5p, hsa-miR-548x-5p, hsa-miR-6866-5p, hsa-miR-7152-5p, hsa-miR-106a-5p, hsa-miR-183-5p, hsa-miR-15a-5p, hsa-miR-138-1-3p, hsa-miR-877-5p, hsa-miR-8087, hsa-miR-4470, hsa-miR-548g-5p, hsa-miR-551b-5p, hsa-miR-1277-5p, hsa-miR-519a-3p,
hsa-miR-519d-3p, hsa-miR-371b-5p, hsa-miR-4720-5p, hsa-miR-7855-5p, hsa-miR-149-5p, hsa-miR-455-5p, hsa-miR-548ao-5p, hsa-miR-124-3p, hsa-miR-31-5p, hsa-miR-335-5p, hsa-miR-652-3p, hsa-miR-186-5p, hsa-miR-526b-3p, hsa-miR-376a-5p, hsa-miR-4642, hsa-miR-513b-3p, hsa-miR-16-1-3p, hsa-miR-374c-3p, hsa-miR-4284, hsa-miR-769-5p, hsa-miR-519c-3p, hsa-miR-125a-5p, hsa-miR-3714, hsa-miR-3190-5p, hsa-miR-5586-3p,
hsa-miR-4735-3p, hsa-miR-5580-5p, hsa-miR-4786-5p, hsa-miR-361-5p, hsa-miR-18b-5p, hsa-miR-203a-3p, hsa-miR-5585-5p, hsa-miR-4789-3p, hsa-miR-98-5p, hsa-miR-935, hsa-miR-375-3p, hsa-miR-616-5p, hsa-miR-4433a-3p, hsa-miR-19b-3p, hsa-miR-7703, hsa-miR-142-3p, hsa-miR-3125, hsa-miR-548aj-5p, hsa-miR-4793-3p, hsa-miR-18a-5p, hsa-miR-6872-3p, hsa-miR-5696, hsa-miR-4255, hsa-miR-92a-3p, hsa-miR-29b-3p,
hsa-miR-5002-5p, hsa-miR-548az-5p, hsa-miR-340-5p, hsa-miR-892b, hsa-miR-5583-3p, hsa-miR-421, hsa-miR-4705, hsa-miR-3116, hsa-miR-6504-3p, hsa-miR-4252, hsa-miR-3156-5p, hsa-miR-335-3p, hsa-miR-664b-3p, hsa-miR-196a-5p, hsa-miR-6747-3p, hsa-miR-545-3p, hsa-miR-3916, hsa-miR-4722-3p, hsa-miR-27b-5p, hsa-miR-579-3p, hsa-miR-512-5p, hsa-miR-466, hsa-miR-7151-5p, hsa-miR-29c-3p, hsa-miR-125b-5p,
hsa-miR-4715-3p, hsa-miR-4772-5p, hsa-miR-222-3p, hsa-miR-3926, hsa-miR-3185, hsa-miR-153-5p, hsa-miR-4768-3p, hsa-miR-548aw, hsa-miR-486-5p, hsa-miR-4698, hsa-miR-7151-3p, hsa-miR-106b-5p, hsa-miR-4643, hsa-miR-383-5p, hsa-miR-16-5p, hsa-miR-542-3p, hsa-miR-181a-5p, hsa-miR-8061, hsa-miR-7161-5p, hsa-let-7b-5p, hsa-miR-3910, hsa-miR-215-5p, hsa-miR-222-5p, hsa-miR-5580-3p, hsa-miR-3934-5p,
hsa-miR-29a-3p, hsa-miR-3688-3p, hsa-miR-5682, hsa-miR-548c-3p, hsa-miR-6871-3p, hsa-miR-539-5p, hsa-miR-3672, hsa-miR-361-3p, hsa-miR-4728-3p, hsa-miR-6807-5p, hsa-miR-93-5p, hsa-miR-615-3p, hsa-miR-19a-3p, hsa-miR-4261, hsa-miR-1296-5p, hsa-miR-6849-3p, hsa-miR-373-5p, hsa-miR-181b-5p, hsa-miR-548u, hsa-miR-193b-3p, hsa-miR-506-3p, hsa-miR-875-5p, hsa-miR-4438, hsa-miR-8063, hsa-miR-1227-3p,
hsa-miR-1250-3p, hsa-miR-20b-5p, hsa-miR-17-5p, hsa-miR-122-5p, hsa-miR-548f-5p, hsa-miR-548t-5p, hsa-miR-6864-3p, hsa-miR-1301-3p, hsa-miR-548ax, hsa-miR-455-3p, hsa-miR-4799-3p, hsa-miR-548b-3p, hsa-miR-1468-3p, hsa-miR-100-5p, hsa-miR-20a-5p, hsa-miR-193a-3p, hsa-miR-5197-3p, hsa-miR-30a-5p, hsa-miR-3144-3p, hsa-miR-661, hsa-miR-296-3p, hsa-miR-548s, hsa-miR-889-3p, hsa-miR-1278, hsa-miR-192-5p,
hsa-miR-1257, hsa-miR-26b-5p
